Organism: Homo sapiens
Source: KEA3, GTEx.coexp library
Content: genes co-expressed with the kinase across GTEx samples

Co-expressed genes (300):
MINK1, TMPRSS13, PLA2G4F, LY6G6C, ALOXE3, RASSF10, FLG, DSC1, NHSL3, LCE2B, LIPK, CARD18, RDH12, ANXA9, COL17A1, ZNF273, EVPL, BNIPL, PGLYRP3, CYP4F22, CDHR1, IL37, ELOVL4, TRPM1, KRT77,
IL18, CASZ1, PARD6G, CWH43, PSAPL1, KRT23, ARHGAP32, PGLYRP4, ANKRD35, KDF1, HS3ST6, ACVR2A, TMEM254, LAMB4, SMAD5-AS1, LCE1C, HR, PLA2G4E, WNT3, KCNK7, FAAH2, LINC02560, LINC01254, SH2D3A, SACK1G,
HMGCR, CERS3, TFAP2C, IFFO2, NIPAL1, IRF6, ASPRV1, DSG1, TNFRSF19, LYPD6B, CRB3, THEM5, HOXC13-AS, KRT14, IL17RE, SACK1C, CALML5, IGFL3, TUFT1, BICD2, NKPD1, GJB4, CASP14, IGFL2, PHLDB3,
RDH13, LCE1A, PKP1, CDSN, OVCH2, LCE2C, SLC10A6, WNT7B, OVOL2, CAPNS2, PLA2G2F, CD1A, SERPINB7, SDR9C7, IPPK, INAVA, ELMO3, TLCD1, GRHL1, OSBPL2, LRP4-AS1, CAMSAP3, LCE1B, UGT3A2, CTNNBIP1,
PPP1R13L, TET3, AADACL2, SGPL1, XKRX, ARHGEF35, MYCL, ANO9, LINC00640, BLMH, LINC02247, CD207, TMEM134, KLK7, KLF3, DSP, STARD5, UNC93A, LINC00681, EFNA4, GRB7, IL20RA, TMEM45A, CBLC, TP63,
KLK5, FLG2, NR1D1, ELL3, DAPL1, FAM110A, SERPINB8, TFAP2A, TNS4, PGAP2, EPHX3, KPRP, ALOX12B, F2RL1, GPRIN2, CHP2, SLC46A2, TRIM29, EGFR, PLEKHN1, C2CD4D, RHOV, ARF5, CXADR, CDC42BPG,
ZNF385A, KRT1, MARK2, ZNF440, ZNF57, DMKN, CHMP4C, LGALS7, HOPX, SELENOI, ETV3, PNPLA1, WDFY2, SERPINA12, KLK11, PKP3, KRT10, SPINT1, CCDC120, SBSN, SPTSSB, RORA, EFNA3, VANGL2, GJB5,
EPHB3, MLANA, WNT4, TINCR, RNF227, PERP, CLDN1, RAPGEFL1, STAP2, IL36R, SACK1B, WNT16, COL7A1, SP6, STK24, DGCR2, GATA3, LCE5A, ABCA12, TLCD3A, LAD1, LINC01805, RNF43, FGF22, ZBTB7B,
DNMBP, KRT80, ARHGEF19, DLX5, CPA4, FBXO27, ACAD9, TMEM86A, LYPD5, KPLCE, ESRP1, SDR16C5, C6orf15, FOXN1, CENPP, ABHD12B, KLF4, LGALSL, IL38, GRHL2, SLC35F2, NIPAL4, TGM5, SACK1F, KLC3,
LORICRIN, AHNAK2, DLX3, ACER1, RAB40C, TYR, GLTP, KLF5, BAIAP2, NECTIN4, CLEC2A, HELT, GGT6, MLIP-IT1, SDR42E1, SLC39A2, DEGS1, JUP, PLA2G4E-AS1, SDC1, C3orf52, LIPM, ADGRF4, WFDC5, RNF39,
EDDM13, NDFIP2, KLRF2, OVOL1-AS1, MAP3K1, SPPL3, ADGRF2P, DEGS2, KRTDAP, EXPH5, CARD14, IL20RB, MPZL3, BPIFC, POF1B, CCL27, SERPINB12, SERPINB5, REEP4, MFSD2A, NECTIN1, TOP6BL, PTPRF, ZNF750, IL36B,
MAPK13, IL36RN, ATP6V1C2, GJB3, GPR87, NLRP10, VAV3, TRIM35, CA12, ALDH3B2, LYPD3, LRIT2, IDE, GAN, BCL11B, ARHGEF5, XCR1, SYT8, EPHB6, POU2F3, SPTLC3, DSC3, FGFR3, RPS6KB2, GSDMA

Kinase: ACVR1B (activin A receptor type 1B)
